Organism: Drosophila melanogaster
Source: Alliance of Genome Resources disease annotations
Evidence codes: IEA electronic annotation

Associated genes (4):
- GstT2 (Glutathione S transferase T2): implicated via orthology, IEA based on GSTT1 (Hsa)
- GstT1 (Glutathione S transferase T1): implicated via orthology, IEA based on GSTT1 (Hsa)
- GstT4 (Glutathione S transferase T4): implicated via orthology, IEA based on GSTT1 (Hsa)
- GstT3 (Glutathione S transferase T3): implicated via orthology, IEA based on GSTT1 (Hsa)

Further genes annotated to more specific terms (2):
- Cat (Catalase)
- CatB (Catalase B)

Disease: venous insufficiency
A vein disease that is characterized by impaired flow of blood through the veins.
Identifier: DOID:10128
Synonyms: peripheral venous insufficiency; Venous Insufficiencies
Parent terms: is a vein disease
Child terms with annotated genes: chronic venous insufficiency (2)
